Quebec platelet disorder
Rattus norvegicus, Rat Genome Database disease ontology annotations

A blood platelet disease characterized by autosomal dominant inheritance of delayed onset bleeding after challenge, moderate to severe bleeding tendencies, frequent ecchymoses, mucocutaneous bleeding, muscle and joint bleeds and platelet alpha-granule degradation that has material basis in heterozygous tandem duplication of the PLAU gene on chromosome 10q22.

Identifier: DOID:0111050
Synonyms: BDPLT5; Bleeding Disorder, Platelet-Type, 5; Factor V Quebec; QPD
Parent terms: is a factor V deficiency; is a blood platelet disease
Evidence codes: ISO sequence orthology

Genes annotated directly (1):
- Plau (plasminogen activator, urokinase): ISO from CTD | susceptibility, ISO from OMIM
